CDC42BPA (CDC42 binding protein kinase alpha)
Homo sapiens, KEA3, Cheng.PPI library

Content: binding partners compiled by Cheng and colleagues

Interacting proteins (12):
TAF1, LIMK1, PPP1R12C, MYL2, SNAPIN, LIMK2, MYO18A, MYL12A, MYL9, CDC42, CDC42BPB, RHOQ
